Relations of Homo sapiens CD47 in MSigDB transcription factor motif sets, through Pathway Commons

CD47 has its expression controlled by MAZ; MEIS1; MYOD1; REPIN1; TCF3.